# external part of AOV

Organism: Mus musculus (genes given as human orthologs)
Source: Harmonizome dataset Allen Brain Atlas Adult Mouse Brain Tissue Gene Expression Profiles
Set type: tissue
Association: gene-tissue associations by differential expression of gene across tissues
Measurement: gene expression by in situ hybridization

High expression (1256):
ZSCAN5B, POLD3, NPFFR2, BRCC3, GCNT1, YES1, TRIM42, DGKZ, ASB12, PTP4A1, IPO13, LGR4, INHBA, SLC9A9, OR10P1, TNPO1, MAP3K1, HOXC8, ASXL3, SIM2, CBLIF, VIPR2, UBA7, PPP1R26, CACNA1D,
NFATC2, RGR, SNTG2, IRF4, CCDC57, RAD17, GALNTL6, CACTIN, PNPLA1, CFAP90, IGSF3, TNFRSF10A, COMMD1, GNG4, CPNE8, METAP1D, TNFSF8, ANKLE2, DLGAP4, ROBO2, GAPT, DACT1, CEP89, HNMT, PPM1E,
CNTLN, RNF223, ZDHHC13, TXNDC16, MCM3AP, KLHL14, LUC7L3, NEUROD2, PLIN1, GATA2, MAP6D1, CD70, CRISP1, RAB8A, GARIN5B, SOCS5, STXBP6, ALG8, RTBDN, TEX35, DCX, SLC12A9, NCOR1, TXNDC17, CIC,
BCDIN3D, B9D2, TRIM40, PCBP3, LRRC63, ZFAT, BAMBI, ASB10, POLR3B, TMA7, PBX3, PLP2, LHX9, IFFO1, PROKR2, GRIA3, FAAP100, PTGR1, SAG, PTEN, LTBR, TSC2, NEU2, CIMAP1C, BPIFA1,
NMB, ADGRB1, SMAP1, YWHAE, ZNF148, GTF2A1, SLF2, PRCC, INS, NUP107, SYMPK, CDIN1, MEIS2, DNMT3B, FGF4, KCNF1, ATP2B3, ZNF503, PDE6B, ARMH3, DCLK2, GCFC2, TRAFD1, ADAM20, PPP4R1,
GP1BA, ZFP1, EHD2, RINT1, TOP2B, TSLIG3B, POLR3D, PALM3, STX6, TMEM231, STK38L, KCNH3, GPATCH11, MAPKAPK5, B3GAT1, PRSS27, TBPL1, UBTF, TFPI2, TET1, H2BC4, SYT1, PRSS23, LAMA3, PAN3,
C1orf162, NDNF, ITGAV, FGF12, BST1, H2AC25, NDST4, SORCS2, HCN3, STK40, CCDC80, VWC2L, SHKBP1, RASA2, VWDE, KRT6B, INCENP, MALT1, SLC30A1, C8A, BRPF3, KANK3, EVI2B, NXPE4, PUM1,
SPNS3, KMT5C, CSNK2A1, SFPQ, SRGAP3, COX11, TMTC3, ZBTB38, CCDC33, SOX9, DLX1, ZNRF1, FFAR4, AIMP1, FSTL5, INTS14, CDC42SE1, PCIF1, C11orf96, GIGYF1, FOSL2, IZUMO1R, TEPSIN, SMARCAD1, FMN2,
EYA3, SLC16A3, TAFA3, TRAT1, SLC12A1, HK3, LGR6, BUB1B, SNUPN, TMEM39B, FAM217B, YDJC, RUNX1T1, MARS1, GPRC5B, ZNF146, ZNF3, PAPSS2, SIPA1L1, CYP27B1, SLC12A6, SPATA16, CCDC181, HNRNPH1, OXTR,
TEX46, HOXC13, INPPL1, NUP214, NDRG3, GTF2E2, CAPN6, ZMYND11, KCNB2, BYSL, ACTL7A, ZSCAN12, ELL3, DLX3, ANKRD23, SMIM20, AP4E1, HEPACAM2, STK11IP, UBD, SYNPR, CDH10, RADIL, EID2B, SMIM8,
PNRC1, RAP2A, SCAMP2, FDXACB1, SALL1, USP24, ZNF287, PPFIBP1, AP3S1, CCDC106, TXK, FMO3, ENPP1, PPP1R3C, KIAA0513, SLC17A5, KDM5B, KLF3, EEF1D, OTOP2, TSHZ1, NPHP1, EXOSC2, CCDC9B, SP8,
SARNP, STK10, TOB1, LMCD1, NTN3, CDHR1, MGME1, TRIM55, PIBF1, SYT10, MBD4, SERINC5, RAC2, CRB1, EFCAB6, ADRA1A, TM4SF4, CASK, ACR, HOMER2, FPGS, PACSIN2, METTL2A, PATE2, SYNGAP1,
OTOA, FBXL6, BPTF, UBN1, H2BC17, SEC14L1, CDC42EP1, ZNF202, SOS2, FAM163B, RHOBTB3, LAS1L, CD37, ARID1B, SNX24, EHF, CASP9, SLITRK4, MCPH1, GRB2, ANKAR, GPBAR1, CACNG5, FOS, YBX1,
SPATA6, AZGP1, ARV1, SWSAP1, CBX3, BUD13, SBF2, NEIL1, CACNG2, USF2, OTUD6A, GMPR, KCNH5, ZFYVE1, CCNO, GATC, LRATD1, SLC2A12, ZBTB12, HTR7, C16orf95, SNAPC5, SRRM4, SELENOO, MMS19,
KDM3A, PLPPR5, CRTAC1, BIRC3, PER1, RBM17, GPR61, EBNA1BP2, TRA2A, IL1RN, SOX4, LOC102723899, TRIM33, CTBS, ACAD10, PARP3, GSE1, CDCA8, PLEK, ZSWIM9, LSM3, NRIP3, HNRNPR, FAM20C, C1orf174,
ZNF839, KIF2A, ZNF286A, PBK, UBP1, BCL6B, TEX38, GARIN2, APOOL, FLVCR2, REM2, AZIN1, TJP1, SH3BP4, RRP36, PRPSAP1, A4GNT, PNMT, INCA1, EOMES, INTS6, EML5, ITIH1, LRRC55, FBXL5,
KLHL27, MICOS13, MAGI2, FILIP1L, TRAPPC3L, TLL2, DTX3, TRIM17, ZMIZ2, SEMA3A, SCUBE2, GRIN1, TADA2A, PAX2, GLTPD2, HACD2, GAREM1, CXXC1, ZDHHC24, SLC60A1, SERTAD4, GP6, PCDHA10, CSN3, DCAF12L2,
ABL2, HGS, LSM10, BARD1, FAM171B, SCN4A, SEC14L2, DUSP14, SLC38A9, POLR1F, PDGFRL, TSTD2, GSDMA, CELF2, FAM184A, TENM4, ZNF235, PTN, DRD3, LYPD5, WWC1, KDM6B, TMEM107, CALML5, SPATA13,
TTPAL, TCP11L2, FAM78A, LIN54, PTGES, ZNF598, LMNB2, NAALAD2, C1QTNF12, TMEM243, C11orf52, SIX2, SFRP4, PHKA1, ASTE1, DNAJB5, TMCO6, SH3RF1, ZBTB43, CPA6, HUS1B, DNAJC24, GRIP2, AQR, ADAMTS19,
LEP, ANO6, NTNG2, MNAT1, RASA1, CLCN1, SEBOX, CACNB3, HOXA10, CSTF2T, NMT2, CDK13, AFG2A, KCNK16, MRPL3, ERI2, AMIGO1, XPNPEP1, USP6NL, CTDSP2, SLC22A16, ERVFRD-1, C1QTNF4, CCDC88A, PHLDA2,
PIP4K2A, SIK2, BATF2, SMCO2, SLC16A12, WDHD1, ENC1, NET1, GTF2IRD1, LGR5, TERF1, PYCR1, IREB2, TMEM151A, FAT3, C1orf52, CDT1, MPP2, GATB, SLPI, LDHC, BCL11A, CIDEA, CAVIN3, NFXL1,
DEPTOR, MGA, LATS1, SRSF10, FIGLA, ZNF513, ZBTB40, SPMIP5, PLEKHA2, VAMP2, SUMO2, E2F7, CCL11, B4GALT2, GTPBP1, CR2, DERL3, MYORG, SPTY2D1, GCDH, TSSK2, ESF1, HEYL, LCN2, TBC1D23,
FCRLA, NOC2L, TCERG1L, HTR2A, RAB19, CLRN1, POLK, TOP1, KNG1, CD248, PPIE, LRP2, TRIM6, RASL11B, GOLGA4, TCF15, ITGA1, DNMBP, SRSF2, DLL1, AIF1L, DLX2, CPN1, PITPNM3, HDAC5,
ANKEF1, FOSB, TIPIN, PDE4A, IKBKG, SLC35F5, CSDC2, DNMT1, OTOS, PLSCR4, MAPKAPK3, GORAB, BIVM, DSCAML1, ADGRG3, SPTLC1, RTN4, FTSJ1, NUP133, EPPIN, DEPDC1B, CDKN1A, TCAF1, RIPK1, DNAH11,
FAM111A, MAML3, RSPO1, NFKBID, PPP3CC, CHSY1, TIAM1, FGFR4, LSM14A, DMRT1, KMT2C, FSCN3, MKRN2OS, DBR1, MAPKAP1, KY, SON, AURKC, WDR27, GRAMD1B, COL24A1, SLC16A8, ABCC12, MZT2A, TUBGCP2,
PCDHGA12, HYAL3, C3orf18, COMMD3-BMI1, CDO1, ZNF516, PCDHB15, PRCP, HTR2C, CNPY1, CRHR1, CIAO2A, CPA2, TMEM114, ZFAND2A, PCDH20, PLA2G3, UGT2B17, TMEM253, UNK, ABHD16B, IL1A, CPB2, ABT1, NME3,
CYSRT1, LPAR6, MCRS1, CHD3, GNA14, PRRC2B, FOSL1, KIF26A, DEPDC1, GDPD5, SPATA3, CYP1A2, BRMS1, TNNT2, PCDHGA5, FAM219B, NAV2, IBSP, FCHO2, STAT5B, SEPHS1, ADCY8, PPP1R1A, PCDHGA1, KNOP1,
ADAMTS7, NAV1, SCN10A, ARHGEF11, VSIG2, KRTAP15-1, PWWP2B, VSTM2B, GAD1, MS4A13, XKR4, DNASE2B, NDST3, GMEB1, ACOT9, CCDC116, BARX1, BCL2A1, MITF, CGAS, RIOX1, OXSM, NPY, FAHD1, PID1,
ZFP41, USP27X, PLAU, SKA2, GMEB2, POLB, RB1, PHF2, GFY, NMUR1, TRIM47, LRIF1, DYNLT2B, TRPA1, SPATA31G1, COMMD10, PGM5, NIFK, ABR, SUCLG2, CPNE4, PIP4K2C, CHRM4, SALL3, PRKCA,
SLFN5, PFKL, TCF7L1, MAP3K10, LCN6, NAALADL1, SNX20, PRDM6, IL36B, GLIS2, C5orf46, BRICD5, CDK18, PRP4K, HOXC12, CYP20A1, PHEX, ZNF322, DCLRE1A, GALK1, GNGT2, ZNF296, EPHA3, GID4, GPSM1,
DCLK1, SPIDR, GPR50, ENDOU, NAIF1, PAK6, ABCA12, EDAR, FIRRM, RRAGD, HS3ST2, PSCA, PTDSS2, ZNF560, RAB3D, KIAA1217, DNAL4, PIAS2, MFSD2B, KLK9, OSR2, SENP1, SARM1, GNAI3, ING4,
NECTIN1, IRF2BPL, DPF1, TNFSF4, GRK4, TREX1, ADAMTS5, UHRF2, TASOR, PURB, CACNA1S, PPIC, KYAT1, SNRNP40, CDK11A, H1-3, KLF11, BRINP2, CD247, CDC42EP3, TRDN, NANP, SPMIP9, NEK8, PRSS16,
NLRP10, TANGO6, CFAP300, TNIP3, RPS13, HDDC2, COQ10B, PSRC1, HSD17B14, SOST, C4orf17, TMEM181, SLC13A2, PDE4DIP, BRWD3, LOC102723903, CD300A, ERC2, PROP1, SAMD8, BPIFB6, TMEM88, SUFU, NR4A1, DHRS3,
WNT8A, PCSK5, RSPH6A, GLI2, IQCC, OR4D6, PCDHGA4, PPM1J, CCDC81, PLCG1, GNRH1, PLAA, FNDC7, ZFTA, ANKRD10, CREB1, EXOC7, ZNF276, MSX2, RHEBL1, CXCL17, KIF18A, POGK, SHC4, ADAMTS9,
CARNMT1, PCDHGA9, LOC728763, QKI, ACKR2, NCKAP5, CETN1, TP53I13, TRAPPC2L, XRCC3, SUCNR1, COL6A1, IL20RB, INPP5B, TPP2, NFIA, B3GNT3, GKN2, GEN1, SLC22A3, CERS4, PI16, PTPRZ1, TSPEAR, ATRX,
CENPE, EPC1, PHC1, SFTPA1, CYTIP, SYCE3, OR10C1, DOCK8, GRAMD2A, CDK12, RAB3GAP2, JAK2, FASTKD3, LIMCH1, PTPDC1, SYNCRIP, PRKG1, ZBTB5, HPGDS, PCDHA9, PIK3C2A, ACVR1, RPL5, OR6K2, TAF6,
LSM11, CMKLR1, STKLD1, BHMT2, STXBP3, RUSC1, DRC5, MAPKBP1, NAB1, WIZ, FNBP4, ZNF613, NME8, PSORS1C2, DHX40, RNPC3, RASA3, STEAP3, SCNM1, SLC6A19, MON1B, CREB3, NRARP, ARHGAP31, GOLGA7B,
KCTD2, TSACC, BLOC1S3, UTS2R, PLCB2, CHST11, RIPOR2, TEK, CHD5, MORN5, GASK1B, SASH3, TMEM131L, NOBOX, SCUBE1, ARHGAP30, OR1I1, RNF181, PDE8A, ART3, INSYN1, TBX19, ZC3H4, TPR, JUNB,
ALOX5AP, IBTK, CABP2, WDR76, ARX, ZNF664, GSTM1, ZNF512B, PAFAH2, RNF216, ZDHHC6, SPG11, SLC4A1, DOLPP1, MRPL57, FBXO7, OR4K5, PROCR, CLIP4, BMPER, WNK4, DPP6, ART1, WDFY2, TRPC4,
TCF23, NHERF1, BTAF1, ZNF496, AP4B1, SHB, CDCA2, LHFPL6, NUP93, LCLAT1, DLGAP2, PRIM1, GSX1, AKAP13, INSRR, PEX26, TTN, FYB1, MMP25, ZFP62, CHST14, HHEX, BACE2, ACVR2B, TRPM5,
GLIPR1L2, HIVEP3, CLIC4, TERB2, TRIML1, TRIR, SMAD4, PRR29, ARHGEF7, SLAMF7, RPL37, BCL2L13, NUP155, AFG1L, SLC26A5, CDC42BPG, ACAP2, PLEKHA1, NPHS1, OXGR1, CCR3, ECD, ACOT1, SEMA4B, NALF1,
ATP12A, ATP4B, MEI1, RALGPS2, RBM5, OR52B2, CNTNAP3, SRR, CD40LG, TATDN2, TEX264, ADHFE1, MCL1, CDCA5, WDR20, BTBD3, RAD51C, VAMP5, PIGA, OSBP, ATP10B, CKAP4, PRMT6, DLG2, NRROS,
KCTD13, ATP1B1, OVCH2, SERPINA5, PHC2, MAZ, FBXO8, HOXB9, TRIP13, BEND7, ETFBKMT, TERB1, MAGEA11, PSKH1, RAB11FIP4, POF1B, CIZ1, RHPN2, NEDD1, HEY2, PPM1D, NR1I2, CDC25C, PPP1R15B, GET3,
RHOQ, OPLAH, UBALD1, SAMD4B, CARD6, CFAP68, SCGB3A2, LAP3, GPHB5, MED13, DNAJC5G, KAT2A, CHRNA3, NTF3, RELB, CTDSP1, RFX3, PDCD4, OR13J1, LALBA, SLC28A1, MTA1, SCGN, GLDC, INO80,
FBXO21, HIRIP3, TXLNB, FLVCR1, CHDH, ACTR5, IAPP, OR1L8, MED22, ANKRD1, PUSL1, TAF7L, SESTD1, NCOA2, HEPH, KCNK6, ANKRD11, JPH2, USF3, WDR91, SEC14L3, IL27RA, GSAP, JARID2, BCOR,
GRXCR2, NTRK2, HERPUD2, JAM2, KCNJ4, HYCC1, ARGLU1, PHF21A, ARB2A, METTL23, ZNF711, MDGA1, GPANK1, NR2F1, RBM20, TSSK4, UBE2E2, ABCG2, STRA8, XPO5, NUP210, VPS9D1, LRCH2, UBQLN3, TCOF1,
ZNF583, CBLL1, DCLRE1C, COX4I2, CPVL, PTPN23, LRRC4C, DPP4, RETN, KCNA4, RGL1, RMND1, OPCML, ANGPTL1, APEX2, GTF2F2, PPCDC, PTX4, DLC1, TM6SF1, PDE6H, PURG, IGLON5, GADD45G, TENT4B,
TMEM100, PPP6R2, SLC22A1, NTM, TSEN34, SEMA3C, HIRA, PHRF1, SMC3, TXNDC11, TRAPPC2, DCAF17, DLX6, FURIN, SREBF1, MTMR9, TRDMT1, PRSS46P, ARHGEF2, APC, ARFIP1, R3HDM2, TSPAN15, ME3, PLAT,
PTGS2, AVEN, POLE2, IPMK, RER1, ZNF608, GPR152, SULT1C3, FOXD2, SIAH1, SELP, MRPS21, HEMK1, SLC35E1, PAX6, PRKX, MARVELD2, RAI2, TNFAIP8, DENND5B, KLHL30, NLRC5, RBFOX1, LIPH, CD5L,
FKBP10, PELI2, MBD6, EXOC3L4, USP29, OCIAD2, SPIC, IFT27, FEZ1, CD2, TARDBP, SNRNP200, NADSYN1, TRPM1, CNGA1, DUSP23, SYVN1, FGF16, DHH, HOXB1, KCNJ6, CTBP2, NQO2, BOK, POU2AF2,
STUB1, TMEM170A, CCNI, CCDC154, ATAD2, USP13

Low expression (356):
KLF7 MPI OLA1 BTBD9 WIPF2 MRPS34 FEM1B NAXE SYCE2 STK35 ARL9 KLHL22 GGCT DAB2IP TMEM258 NDST2 CCBE1 SIX3 NLRC3 CCDC92 TOMM34 HDLBP PCNX3 LMTK3 DNAH1
SHCBP1L IGFALS FGF9 SPOCK1 TAS1R1 ST8SIA3 UBE2U ZNF605 PDLIM5 USP33 GRID2 DDX31 CFAP221 IL17F MCUR1 GNG3 RIC8A RPL6 YJU2 PSMA6 RRAGB RPL26 HMX3 RPL8 PRRG4
HDAC8 RGN ATP13A2 RPL37A NDUFB2 SDF4 HGH1 DYNC1LI2 IFT46 ATP9B STK11 PAIP2 ZNF606 WHRN MYADML2 CENPU TULP1 CEP72 CHID1 RNFT2 RCAN3 ICE2 C4orf50 ISYNA1 PALMD
CCDC186 GABBR1 SYNDIG1 CD83 PISD PHAX GPAT4 TPD52 AKR7A2 ATP6V0E2 FRAT2 PHAF1 ACAD11 SLC22A6 GLRA2 PSMF1 MRPL35 UBE2O PRR23A ETFA DYNC2LI1 GPR108 SMPDL3B PLIN5 AS3MT
HOXD8 ABHD8 SLITRK6 DPEP3 PITHD1 AGR3 DUS4L CEPT1 MINPP1 M6PR PTPRS CDH18 NEK4 ST8SIA4 MIGA1 AJUBA CYLD LAMTOR2 PIP5K1A TSKS NDUFA2 PARN CLEC4M TG TRABD
C4orf33 MEGF9 CHLSN YIF1B MYOF BMAL1 IFTAP VPS18 SLC39A9 TBC1D7 FAM149A MARK4 DVL1 TMCO1 ANKRD13D TM4SF20 ATMIN SPINT2 KLHDC10 ATP6V1C1 GDF5 WNT9A CCDC61 YPEL1 RALGAPB
OR9A2 CNOT2 SMTNL2 NDUFS8 DRC9 RPL4 PSMD11 ZNF565 PRSS58 IFT43 PCDHA2 TMIE SECISBP2 MED28 KIDINS220 NDUFS6 PCDHGA3 TARBP2 SLC1A6 AKR1E2 XRRA1 PFDN4 S100A13 MAOB RUNX1
ADGRL2 TSLIG1 ENPP5 G6PC3 BANP REG1B WRN SEC16B RHOJ DIPK1A RPS6 NMUR2 ST8SIA2 CIB2 DBP MPST DNAJC18 LRFN5 TXN NR1I3 TMOD1 PRPF3 PSMC2 ATP1B4 ZFTRAF1
SRP54 ALDH7A1 ABRAXAS2 TMEM126B GCA MED8 RPL7A SERPINB12 PRODH2 RNH1 FAM234B GPR88 RUSC2 PTTG1 OTP ARFGEF3 NUCB1 EMC2 TAFA5 PRSS41 SMPD1 ZNF622 RHBDD1 PLG USP9X
CD34 GPX1 ITM2B JHY CLASP2 PIR C18orf32 BCAP31 SPNS2 TCF25 DGCR2 DGKQ ABTB1 HDHD3 NMNAT2 TSKU MAP3K8 GNG12 ATG4B ECI2 UBE2L6 TIMM10 ST7 CASKIN1 SDK1
LOC100129361 NAF1 ATP5MC1 SPEN CHRNA1 PBX2 CCL4 DHRS13 NDUFS4 TTLL5 USP35 ARHGEF15 SNAP47 PYGM PRORP AGA BOD1L1 ANGPT4 GSK3B OTX2 COG7 IL20RA FH NPAS3 MAP4K2
GLP1R SH2D1A MEDAG RUNX3 GTF2H4 TMEM43 UMPS RNF115 MSTO1 SLC38A12 SPTA1 CCNDBP1 DYTN SEC61G TRAPPC4 MDK RANBP1 PDCL3 RPS17 NUDT11 SFXN1 ACOT13 INTS8 PTPN11 GGACT
SSR1 GLOD4 MPC1 MEGF11 LASP1 ACP1 CAMP TRAF2 MAFK SDHD SERPINI2 LRPPRC GATAD1 ATE1 COTL1 TESMIN TIMM8B PPP2CB CRELD1 SPINT4 HOXC11 C12orf57 TMX2 NKG7 DCAF4
UBFD1 ME1 ACE SEMA4D NENF FNTB CHIT1 IL1R1 GNAL MSMO1 GJD4 OVGP1 PANK4 CEP250 GAB3 FAM120B CHD2 CIITA NECTIN2 CPTP ABCB8 NDUFA8 OR5A1 ARHGEF25 SUCLG1
DBNL INTS12 CUBN HOXB4 ZKSCAN2 ADRB
